Organism: Homo sapiens
Source: ChEA3 tissue library, endocrine glands
Content: genes co-expressed with the factor in samples of this tissue

Co-expressed genes (300):
RELT, ADAM21, ADAM20, EAF1, ZNF878, LCORL, RRN3, FOXC1, GJA9, LRTM3, MAGEA2, RP11-18B3.2, CDK2, PPP1R15A, USP36, CTD-2540L5.9, RLF, MTND5P26, PAQR3, SCML1, MED26, RAB8B, MARK2P8, NEU1, RRAGC,
ZNF35, NCR3LG1, ADCY10, ADNP2, MAGEA3, SLC7A5P2, MEX3B, GEM, KCTD7, EZH2, RBM15, TNFSF9, RBM24, LSMEM1, SLC19A2, HIF1A, AC010240.2, KLHL15, HAUS2, RP11-235P11.1, ZNF670, FOXD1, SIRT1, CCNT1, CHD1,
MIMS1, CDK5R1, GPR79P, ZNF600, MAFG, WDR49, TAF9, AC002075.3, CBL, MTND4P32, TMEM38B, ZNF367, SRFBP1, MAGEA2B, DONSON, POLR3D, ZNF280A, EPHA5, ZBTB11, TAF4B, CLCN5, SPTLC1P1, PCBP2P1, RASAL2, COX6A1P2,
ADM, KRT18P7, GPR3, HES4, ZBTB17, CBX5P1, AMD1, ETF1, MXD1, LAMP2, DYRK3, SLC7A5P1, HMGB1P14, MFAP3, SOCS4, PPM1D, VPS18, PNP, SMCR8, SRP72P2, ZNF887P, ELL, SGPP1, GLA, NFIL3,
NUP58, LRRC37A15P, ILRUN, SMURF1, CTBP2P8, GAD2, ARL5B, RPL7AP65, RBM27, HDX, TUBB2A, RCOR1, RP11-393I2.2, FAM53C, ZNF468, ZNF473, ZSCAN9, UHRF2, RPRD1B, NUFIP2, CLDND1, FEM1C, IFRD1, AKAP17BP, SEPTIN7P6,
DNTTIP2, ODC1, M6PR, MIA, CTB-75G16.1, ATG14, ADAM20P1, CFAP20, SNAPC1, ZNF695, YOD1, SPTY2D1, ZNF44, PPM1AP1, WDR47, DNA2, C4orf46, RP11-529H22.1, TMED7-TICAM2, ZBTB34, THAP1, ZNF844, MTCYBP32, TRMT61A, B3GNT5,
RALGAPA1P1, RP11-1070B7.3, KPNA4, RP11-156P1.2, BEND3P1, MCTP1, AC004980.7, RPL21P121, PUM1, CDKN2AIP, RNF114, AOC2, CSAG1, RP4-814D15.1, ZSCAN20, ZBTB43, VGF, TXNL4B, KYAT1, MAGEC2, CTD-2102P23.1, TLCD3A, CELF1, FRAT2, MAP3K19,
TMPRSS11F, ZFYVE1, ARIH1, HACD2, C5orf34, GGCX, RP11-59E19.3, KLHL11, ZBTB10, MOB1A, RNF185, KLHL26, YWHAG, CTD-2561J22.2, SBDSP1, ZNF442, MIPEPP1, THAP12P3, TFRC, DLX2, CTD-2410N18.5, DCTN5, ATG12, FBXO33, HECA,
ZNF263, GPATCH3, RNF103-CHMP3, ZNF317, ULBP3, BAGE2, FTH1P15, CCDC18, NPAT, OR7E100P, RP11-403B2.10, ZNF654, SLC3A2, ZNF433, TET3, EIF5, HELLS, ZNF410, RP11-575G13.2, RRAGD, SHOX2, RP11-330M2.4, TOR1B, PLEKHF2, ATG4D,
CTD-2116N17.1, TSC22D2, PVR, OCLM, GPNMB, GAS2L3, CFHR3, HDGFL1, CREBRF, OVGP1, TMEM38A, MTATP6P19, GNL2, AC004980.10, EIF5A2, CRY1, ELK1, GPC5, PI4K2A, RP11-737O24.3, ZNF8-ERVK3-1, PTGS2, AC002543.2, OSER1, IMPA1,
MAGEA12, RP11-392O18.2, CLCF1, C9orf153, ABHD5, CTD-2114J12.1, C2orf66, FOXN2, MYSM1, ONECUT2, AL590235.1, MCM7, WNT16, TFAP2E, ZNF441, EPG5, ATP6V0D1, NBPF26, PPP2R2A, AC006486.9, ZSWIM6, PAGE2, GNA13, KPNA6, OR2W6P,
LINGO3, LY96, SLC16A1, RBL1, MEX3D, PAGE5, ZNF207, KLHL28, ZBTB9, ATAD2, RP11-30H9.1, RPL7AP2, PNRC2P1, DIPK2A, CSAG4, NFKBIB, ALKBH1, RP11-272L13.4, RNF103, NUP153, FERMT2, RP11-767N6.2, OSTM1, SIX4, SPDYE6

Transcription factor: ZNF57 (zinc finger protein 57)
